GO term: negative regulation of positive chemotaxis to cAMP
Species: Dictyostelium discoideum
Database: Gene Ontology annotations
Description: Any process that decreases the rate, frequency, or extent of directed movement of a motile cell or organism up a concentration gradient of 3',5'-cAMP.
Identifier: GO:0061123
Parent terms: is a negative regulation of positive chemotaxis; is a regulation of positive chemotaxis to cAMP
Regulates: negatively regulates chemotaxis to cAMP
Aspect: biological process
Evidence codes: IMP mutant phenotype

Genes annotated directly (3):
- gpaI (G-protein subunit alpha 9): acts upstream of or within, IMP PMID:15059962
- rapB (Ras GTPase): involved in, IMP PMID:38884692
- rckA (RGS domain-containing protein): acts upstream of or within, IMP PMID:12686622
